# response to inorganic substance

Organism: Homo sapiens
Source: Harmonizome dataset GO Biological Process Annotations 2015
Set type: biological process

Any process that results in a change in state or activity of a cell or an organism (in terms of movement, secretion, enzyme production, gene expression, etc.) as a result of an inorganic substance stimulus. (Gene Ontology, GO_0010035)

Genes (358):
PEF1, PRKN, QDPR, ARG1, MT1B, LCK, MDM2, ATP2B4, NGF, PTEN, CDK1, SNCA, MAPK9, TESMIN, HBB, MEF2C, SCGB1A1, KDM6B, CRP, FOXO1, FBP1, ACO1, NDRG1, PARK7, KCNMA1,
CCNB1, TNFRSF11B, CD86, PTH, JUND, CDK2, ASS1, NR4A3, COL1A1, ATP13A2, AQP3, OTC, RELA, PPIF, PTGES, WNT10B, CD9, TSPO, BSG, RYR2, CACNA1H, CARF, SLC25A24, BLM, NPTX1,
SOD3, SIPA1, AOC1, BECN1, TSHB, PKLR, SLC6A1, CYP1A1, VCAM1, KCNIP2, TFAP2B, PPP2CB, BNIP3, CPS1, CASR, DMTN, RASA4, ADAM9, AQP1, FOSL1, HTT, ADPRS, GIPR, APEX1, ZACN,
MT3, CRIP1, ALOX15, TNNT2, ALOX5AP, CAV1, MEF2A, EGLN1, ECT2, MBP, SETX, TXNRD2, CCR7, STAR, GSN, THBS1, ATF1, GLRX2, CYP1A2, APOB, FKBP1A, PRDX3, SPHK1, PTCH1, S100A13,
ZNF580, S100A8, S100A9, ACER1, GIP, CYB5A, CPOX, RHOB, SDC1, AQP2, ANXA7, DRD2, HMGCS1, PPARG, ICAM1, MAPK7, IL18BP, TNFSF4, SYT1, ATIC, TRPC1, CAMK2D, FECH, TACR1, LRRK2,
WNT5A, IL1A, LIG4, SNCG, GATM, SLC25A23, TAT, KCNK3, NFATC4, SERPINF1, FGB, MMP3, BDNF, AKR1C3, FAS, AVPR1A, PDGFRB, D2HGDH, NEDD4L, IL6, AXL, ITPR3, STK24, MNAT1, MT2A,
AREG, SPARC, KCNMB1, GSS, HMOX1, PPP3CA, ID2, ASCL1, GRIN1, STK26, TFAP2A, BAK1, DDX19A, MT1G, CASQ2, FKBP1B, SRC, PDX1, SOD2, JUNB, KCNMB3, DPEP1, KCNA1, TRPA1, ZNF277,
NEDD4, PCNA, NEUROD2, P2RX7, UCP3, SOD1, RASGRP2, CDH1, PRKAA1, BAD, KLF2, PKD2, EEF1A2, CYP11B2, NFATC3, ALB, TXNIP, SLC25A12, AQP9, TFF1, CREB1, NET1, STAT6, FOSB, KCNMB2,
CDKN1B, IREB2, SHH, HSD17B1, CTNNB1, SYT3, UCP2, FABP4, CLIC4, LOXL2, SLC6A3, MB, CAMK2B, CYP11A1, ANXA11, CALR, HVCN1, CHP2, PDCD10, PLEKHA1, CD14, APOBEC1, CNGA3, CYP11B1, MT1E,
BDH1, BGLAP, FABP1, TRAF2, COL18A1, PGAM2, BCL2, GSK3B, TNNC1, MYOG, SIRT1, FXN, PDCD6, SLC18A2, CDK4, LIG1, GSK3A, TH, CASP8, IL4, KRT8, CUTA, DTYMK, GGH, CCL19,
APTX, CCND1, ANK3, MT1X, CAPN3, KLF4, NTRK1, SLC11A2, HDAC6, DUSP1, ATRX, LONP1, STK25, KCNMB4, BRAF, SPIDR, CYBRD1, OLR1, HAAO, BMP6, CRYAB, KCNC2, HP, OSER1, MAOB,
NFE2L2, IQGAP1, ATP7A, SLC34A1, XRCC4, SERPINA1, KRT10, EDN1, JUN, HOMER1, LCE1D, SLC25A13, IGFBP2, PLN, CACYBP, ANXA1, GPX1, EZH2, CYP2E1, PRNP, PARP1, SLC30A5, ACTA1, ATP7B, PAX2,
ADA, ENTPD6, MT1M, FGG, PTGS2, ETS1, PTK2B, CRHBP, CASP9, ERCC6, GART, ATP5F1D, ADCY1, SFTPC, SEC31A, MAP3K5, PDGFA, B2M, SCN5A, TRPC6, GDI1, NR4A2, TNFAIP3, RYR3, FOS,
CEBPA, GNAO1, KPNA4, MT1F, TPH2, LCN2, STAT1, TK1, MT1H, STIM1, KRT14, PCGF2, TTN, CYP1B1, CA2, CACNA1G, OGG1, EGFR, MTF1, S100A16, FSTL3, MT1A, FGA, ABAT, MAPK8,
PON1, AANAT, PPARGC1A, NFKB1, NPC1, TRPC3, ALG2, GPLD1

Link: http://amigo.geneontology.org/amigo/term/GO:0010035
